# NAD+-protein-serine ADP-ribosyltransferase activity

Organism: Sus scrofa
Source: Gene Ontology annotations
Aspect: molecular function
Evidence codes: IEA electronic annotation

Catalysis of the reaction: L-seryl-[protein] + NAD+ = H+ + nicotinamide + O-(ADP-D-ribosyl)-L-seryl-[protein].

Genes annotated directly (2):
- PARP2 (poly(ADP-ribose) polymerase 2): enables, IEA
- PARP1 (poly(ADP-ribose) polymerase 1): enables, IEA

Identifier: GO:0140805
Parent terms: is a NAD+-protein mono-ADP-ribosyltransferase activity
Child terms with annotated genes: NAD+-histone H2BS6 serine ADP-ribosyltransferase activity (1); NAD+-histone H3S10 serine ADP-ribosyltransferase activity (1)
